Organism: Homo sapiens
Source: Harmonizome dataset HMDB Metabolites of Enzymes
Set type: metabolite
Association: protein-metabolite associations by manual literature curation
Measurement: association by literature curation

Genes (34):
MOGAT2, SLC27A1, APOA4, APOC3, CPT2, LIPG, PNLIPRP2, APOA1, LIPA, PNPLA4, LIPC, MOGAT3, MTTP, APOB, CES1, DGAT2, PNPLA3, LPL, CETP, PNLIPRP1, APOE, MOGAT1, P4HB, PLB1, CPT1B,
CPT1A, LIPF, PNLIP, MGLL, LIPE, APOA5, CEL, CD36, DGAT1

Gene list: TG(24:1(15Z)/16:0/20:5(5Z,8Z,11Z,14Z,17Z))
Link: http://www.hmdb.ca/metabolites/HMDB51961
